Organism: Mus musculus
Source: MSigDB 2026.2.Mm, GO biological process

Members (5):
Ctnnb1 Fermt1 Gsdma3 Wnt10b Wnt5a

Gene set: GOBP_ANAGEN
anagen
Exact source: GO:0042640
